microRNA set: UGCUAGU
Species: Homo sapiens
Database: miEAA, miRBase Seed family mature

microRNAs (1):
hsa-miR-449c-3p
